CAL-51
Homo sapiens, Harmonizome dataset Sanger Dependency Map Cancer Cell Line Proteomics

cell line derived from Breast Carcinoma Metastasis (Cell Model Passports, SIDM00933)

Link: https://cellmodelpassports.sanger.ac.uk/passports/SIDM00933
Set type: cell line
Association: gene-cell line associations by differential expression of genes across cell lines
Measurement: protein expression by mass spectrometry

Higher abundance (99):
- ACTBL2 (actin beta like 2)
- ADAM1A (ADAM metallopeptidase domain 1A (pseudogene))
- ASRGL1 (asparaginase and isoaspartyl peptidase 1)
- ATXN10 (ataxin 10)
- BLOC1S3 (biogenesis of lysosomal organelles complex 1 subunit 3)
- BTBD8 (BTB domain containing 8)
- CA2 (carbonic anhydrase 2)
- CA8 (carbonic anhydrase 8 (inactive))
- CALD1 (caldesmon 1)
- CAMK2D (calcium/calmodulin dependent protein kinase II delta)
- CAPZA2 (capping actin protein of muscle Z-line subunit alpha 2)
- CCNB1 (cyclin B1)
- CDC20 (cell division cycle 20)
- CDCA7 (cell division cycle associated 7)
- CHTF8 (chromosome transmission fidelity factor 8)
- CNN2 (calponin 2)
- COPG2 (coat protein complex I subunit gamma 2)
- CTH (cystathionine gamma-lyase)
- DAG1 (dystroglycan 1)
- DDX39B (DExD-box helicase 39B)
- DDX3X (DEAD-box helicase 3 X-linked)
- DHX40 (DEAH-box helicase 40)
- EHD4 (EH domain containing 4)
- EIF3L (eukaryotic translation initiation factor 3 subunit L)
- ERC2 (ELKS/RAB6-interacting/CAST family member 2)
- FERMT2 (FERM domain containing kindlin 2)
- FLII (FLII actin remodeling protein)
- GPR45 (G protein-coupled receptor 45)
- GSTM3 (glutathione S-transferase mu 3)
- GSTP1 (glutathione S-transferase pi 1)
- GYS1 (glycogen synthase 1)
- GYS2 (glycogen synthase 2)
- HMGA2 (high mobility group AT-hook 2)
- HRCT1 (histidine rich carboxyl terminus 1)
- IGF2BP2 (insulin like growth factor 2 mRNA binding protein 2)
- ILK (integrin linked kinase)
- IPO4 (importin 4)
- ISG20L2 (interferon stimulated exonuclease gene 20 like 2)
- ISYNA1 (inositol-3-phosphate synthase 1)
- ITPK1 (inositol-tetrakisphosphate 1-kinase)
- JAG1 (jagged canonical Notch ligand 1)
- KHDRBS3 (KH RNA binding domain containing, signal transduction associated 3)
- KMT2D (lysine methyltransferase 2D)
- KPNA2 (karyopherin subunit alpha 2)
- KPNA7 (karyopherin subunit alpha 7)
- LRRC57 (leucine rich repeat containing 57)
- LRRFIP1 (LRR binding FLII interacting protein 1)
- MLKL (mixed lineage kinase domain like pseudokinase)
- MTHFD1L (methylenetetrahydrofolate dehydrogenase (NADP+ dependent) 1 like)
- MYH10 (myosin heavy chain 10)
- NMNAT3 (nicotinamide nucleotide adenylyltransferase 3)
- NUP93 (nucleoporin 93)
- NXN (nucleoredoxin)
- OFD1 (OFD1 centriole and centriolar satellite protein)
- OR7E7P (olfactory receptor family 7 subfamily E member 7 pseudogene)
- OSBPL9 (oxysterol binding protein like 9)
- OVCA2 (OVCA2 serine hydrolase domain containing)
- PARD6B (par-6 family cell polarity regulator beta)
- PAWR (pro-apoptotic WT1 regulator)
- PDLIM7 (PDZ and LIM domain 7)
- PDS5A (PDS5 cohesin associated factor A)
- PDXK (pyridoxal kinase)
- PGM1 (phosphoglucomutase 1)
- PGM5 (phosphoglucomutase 5)
- PLBD1 (phospholipase B domain containing 1)
- PLS3 (plastin 3)
- PLXND1 (plexin D1)
- PNPT1 (polyribonucleotide nucleotidyltransferase 1)
- PPP1R12BP1 (protein phosphatase 1 regulatory subunit 12B pseudogene 1)
- PRODH (proline dehydrogenase 1)
- PSAT1 (phosphoserine aminotransferase 1)
- PSMB5 (proteasome 20S subunit beta 5)
- RAB34 (RAB34, member RAS oncogene family)
- RBMS1 (RNA binding motif single stranded interacting protein 1)
- RIPK2 (receptor interacting serine/threonine kinase 2)
- RPL22L1 (ribosomal protein L22 like 1)
- RPL23 (ribosomal protein L23)
- RPL30 (ribosomal protein L30)
- RPL9 (ribosomal protein L9)
- RPS13 (ribosomal protein S13)
- RPS15A (ribosomal protein S15a)
- RPS16 (ribosomal protein S16)
- RPS7 (ribosomal protein S7)
- RPS9 (ribosomal protein S9)
- SOX17 (SRY-box transcription factor 17)
- SYAP1 (synapse associated protein 1)
- TAGLN (transgelin)
- TES (testin LIM domain protein)
- TEX2 (testis expressed 2)
- TLN2 (talin 2)
- TOMM22 (translocase of outer mitochondrial membrane 22)
- TPD52L1 (TPD52 like 1)
- TPM1 (tropomyosin 1)
- TWF2 (twinfilin actin binding protein 2)
- TXNDC12 (thioredoxin domain containing 12)
- UTRN (utrophin)
- VCL (vinculin)
- WDR82 (WD repeat domain 82)
- ZC3HAV1L (ZC3HAV1 like)

Lower abundance (99):
ABAT ACSF3 AMIGO2 AP1G2 APBB2 ARHGAP30 ARRDC1 BAK1 BLOC1S6 CAMKK2 CAMLG CD99L2 CHD5 CISD1 CLDN1 CORO2A DCAF6 DCAF8 DGKE DHRS9 DNHD1 DPF2 EHBP1 EIF1AD ELP3
EXOC8 FAAH FBRS FRMD4A GET4 GGACT HARS2 IRAK4 ITGA2 KDM1B KIAA1217 LAMTOR2 LGMN LOC105369971 MCL1 MIA3 MRGPRG-AS1 MRPS10 MSI1 MTG1 MYO19 NCK2 NDUFAF7 NGLY1 NKAP
NRBF2 ORC1 OS9 PDZK1IP1 PEX1 PEX13 PFKFB2 PIAS1 PLEKHF1 PLEKHF2 PLEKHO2 PML PPOX PRKD2 PRNP PRR16 PSAP PTGR3 PTPRK RBM27 RCOR3 RGS3 RHOQ RNF113A RNF31
SCO2 SEC23B SERINC1 SLC25A40 SMG8 SNX30 SOX5 SP100 ST14 SUCLG2 TADA2B TGM2 THY1 TMEM131 TRIM22 TRIM65 TRPM4 TTC28 UCHL1 VAMP8 VCPIP1 VPS18 WBP2 ZMYM2
